Gene set: prenyltransferase activity (GO:0004659)
Species: Saccharomyces cerevisiae
Database: YeastEnrichr library GO Molecular Function 2018
Set type: genes annotated to a Gene Ontology molecular function

Genes (10):
BTS1 ECM9 BET2 RAM1 CDC43 NUS1 RER2 SRT1 COX10 ERG20
